GO term: neutrophil homeostasis
Species: Sus scrofa
Database: Gene Ontology annotations
Description: The process of regulating the proliferation and elimination of neutrophils such that the total number of neutrophils within a whole or part of an organism is stable over time in the absence of an outside stimulus.
Identifier: GO:0001780
Parent terms: is a leukocyte homeostasis; is a myeloid cell homeostasis
Child terms with annotated genes: neutrophil apoptotic process (1); neutrophil clearance (3)
Aspect: biological process
Evidence codes: IEA electronic annotation

Genes annotated directly (2):
- ANXA1 (annexin A1): involved in, IEA
- SH2B3 (SH2B adaptor protein 3): involved in, IEA

Further genes annotated to more specific terms (3):
- HMGB1 (high mobility group box 1)
- IL6 (interleukin 6)
- XKR8 (XK related 8)
